withdrawal
Homo sapiens, Harmonizome dataset GeneRIF Biological Term Annotations

Set type: biological term
Association: gene-biological term associations from literature-supported statements describing functions of genes
Measurement: association by literature curation

Genes (102):
BCL2L11 CHIA CHRNA7 CYP2A6 AVP TRPV1 HTR1A RHEB COMT SRD5A2 CERS6 ADIPOQ PSEN1 PNOC APOE GNAS UGT2B7 FOXP3 TNF EFNA5 NGF RUNX2 BDNF IGF1 MAPT
WRN BAK1 AR KDM5A VEGFA DBH GSK3B ABCB1 MPDZ CTLA4 TKTL1 NCOA3 OPRL1 OPRM1 RHEBL1 CDKN1B FKBP5 IL6 HCRT CYP3A4 CDKN1A SLC6A4 GAS6 CASP8 LIF
IL2RA SIRT1 PTGFR F2 HSP90AA1 NOTCH1 GNB3 CLU BRAF MAOA GHRL APTX P2RY2 IGHE GH1 DRD2 CXCL8 CNR1 NR3C1 BIRC5 BAX SPRR1B STK11 CASP9 BCL2
FAAH TSC22D3 CHRNB2 S100B TP53 PGR OPRK1 ITGA5 RAF1 LEP KDM4C MIR15A SPARC MAPK1 OXT CD40LG NPY2R ROMO1 ANKK1 GAL CD40 MTOR SFPQ NQO1 ITGB1
SLC6A3 DICER1
